# PHF20 (PHD finger protein 20)

Organism: Homo sapiens
Source: ChEA3 tissue library, lymphatic
Content: genes co-expressed with the factor in samples of this tissue

Co-expressed genes (300):
FAM117B, ZNF134, SIN3A, GPR183, EMSY, CDC73, ELF1, EZR, KMT2E, TAF3, GPR18, USP42, RSF1, ARID4B, CDC42SE2, P2RY10, RFX7, FGF9, CTD-2017C7.3, ATP5MFP6, JMY, OR7E26P, AC024060.1, IGLV5-37, HIVEP1,
PRRC2C, RSBN1, PHF3, ZMYM5, TPT1P10, LY9, ZBTB24, GATAD2B, CRLF3, BACH2, SUMO2P16, HSPA1L, GNA13, CYP20A1, KMT2A, QRSL1P3, SBNO1, GPBP1, APOOP3, PHC3, ZHX2, NPAT, KAT6A, PRDM2, EIF5AP3,
ZNF430, RP1-267D11.1, AC017078.1, AC010733.5, RP11-688D15.2, RNGTTP1, RP11-505P4.5, DUSP11, GPATCH1, EVI2B, SH2D3A, PPTC7, SFMBT1, RP11-537I16.2, BORCS5, REL, CYP2F2P, ZNF165, SENP1, SETD2, TBC1D25, STYX, KB-288A10.19, NR4A2, CNOT4,
GTF3AP2, LRRFIP1, AC020550.7, DZANK1, RP11-254B13.4, RP11-731J8.1, TAB2, CCNI, IGHV2-26, RP11-793H4.1, THAP2, CTD-2207O23.3, MTCO3P10, ASB7, ST6GALNAC4P1, KLK1, RPL39P28, BICRAL, VCPIP1, RPRD2, PIP4K2A, BPTF, PKNOX1, JARID2, MYNN,
WDR44, RBBP5, RPLP2, RNF38, RP11-397P13.6, USP37, RP11-449H3.3, HELB, ZNF280B, ANKRD12, HMGN1P2, RAB39B, USPL1, BRD3, CTC-432M15.3, SRRM1, RP4-612B18.3, BBS9, AFTPH, KRTAP9-3, BIRC3, TRAJ25, ZC3HAV1, FAM177A1P1, SOD1P1,
DDX18, FAM13B, PHF12, IGLV2-28, RAB8B, RNF168, DCAF1, GOLGA5P1, RAC1P7, EPC2, IGLV2-18, RP11-23J18.1, HLA-U, ASCC1, KLHL28, CCDC174, AC092066.6, IGLV3-10, MTCO2P6, MSH3, CHD2, BCORL1, DDX46, AP000593.6, SCAPER,
ZNF570, ZNF250, BRD10, ZDHHC2, SLC2A3, HIGD1AP17, RNMT, SHOC2, TMEM170A, IGLV2-5, IGHV1-58, RPS12P27, CHRAC1, SPMIP4, FLACC1, FOXP1, AP000580.1, ATXN7L1, RP11-244H3.4, MIMS1, WAC, GGNBP2, ZBED6, CXCR4, NUP153,
PRDM4, CCR7, RP11-189G24.2, SAP130, FYTTD1, CLASP1, ZNF136, TBL1X, TBP, SRCAP, FOXJ2, ZNF225, GPR132, EPCIP, ETV3, CD44, ST7L, H2AZP1, MAPK1IP1L, RP4-666O22.3, MBP, CCDC186, NEK5, ZNF843, ZNF234,
TESK2, RLF, ZC3H13, CTD-2381F24.1, SYNRG, FNBP1, TET2, MED13, CTD-2010I16.1, ZNF236, ZNF568, ZNF253, RP13-977E11.1, OARD1, THAP5, UBE2V1P1, IGLJ3, FBXO34, YWHAQP6, KICS2, PATL1, SLU7, HMGB1P7, CTD-2370N5.3, AIG1P1,
TP53BP2, XRN1, ZFP82, RP13-488H8.1, PHLPP2, PIGCP1, SNRPGP9, KLF3P2, IGLV9-49, RFFL, KMT2C, MTRNR2L10, NDUFB1P2, NDE1, NIPBL, ARL14EP, DUSP18, PARP11, RARS1P1, SELL, ZNF713, RP11-434C1.5, ZNF652, C12orf42, RAPGEF6,
RP4-756H11.5, TMEM41B, SLX4IP, TUBGCP4, LYRM7, FBXL20, PHACTR4, RIOK1, CASP2, MTRNR2L6, RPS6KB1, KDM5A, RP11-391L3.5, USP47, RP11-14I17.1, AP000936.1, KIF2A, ZNF597, BAZ1A, COX19, HIVEP2, SAP18P3, MXI1, CASC3, IGLV3-6,
USF3, LATS1, CTD-2547L16.3, CEP350, NEMP2, ZNF319, H3P38, TMED8, C16orf54, SERTAD2, HERPUD2, PRR14L, ANKRD60, VPS4B, NOL8, NCOA3, RBL1, RP1-302D9.5, RPS26P21, CCSER2, ZNF527, CACYBPP1, TOPORS, AC011999.1, DNAJC19P5
